extracellular matrix constituent conferring elasticity
Gallus gallus, Gene Ontology annotations

A component of the extracellular matrix that enables the matrix to recoil after transient stretching.

Identifier: GO:0030023
Parent terms: is a extracellular matrix structural constituent; is a structural molecule activity conferring elasticity
Aspect: molecular function
Evidence codes: IEA electronic annotation

Genes annotated directly (1):
- ELN (elastin): enables, IEA
